Organism: Homo sapiens
Source: Enrichr library Jensen COMPARTMENTS
Set type: proteins located in a subcellular compartment
Resource: http://compartments.jensenlab.org/

Genes (11):
- HDAC7 (histone deacetylase 7)
- GATA4 (GATA binding protein 4)
- NPR1 (natriuretic peptide receptor 1)
- GRP (gastrin releasing peptide)
- GRPR (gastrin releasing peptide receptor)
- NPPA (natriuretic peptide A)
- PSMA6 (proteasome 20S subunit alpha 6)
- MLLT3 (MLLT3 super elongation complex subunit)
- NPR3 (natriuretic peptide receptor 3)
- NMB (neuromedin B)
- NPY (neuropeptide Y)

Set: ANPR-A receptor complex
